Disease: primary ciliary dyskinesia 2
Species: Xenopus laevis
Database: Alliance of Genome Resources disease annotations
Description: A primary ciliary dyskinesia that is characterized by autosomal recessive inheritance with inner and outer dynein arm defect, otitis media, sinusitis, chronic cough, recurrent respiratory infections, and variable occurence of laterality defects and has material basis in homozygous mutation in the DNAAF3 gene on chromosome 19q13.
Identifier: DOID:0110626
Synonyms: CILD2; DNAAF3-RELATED CONDITION; primary ciliary dyskinesia 2, with or without situs inversus
Parent terms: is a primary ciliary dyskinesia
Evidence codes: IEA electronic annotation

Associated genes (1):
- dnaaf3.L (dynein, axonemal, assembly factor 3 L homeolog): implicated via orthology, IEA based on DNAAF3 (Hsa)
